# retina layer formation

Organism: Danio rerio
Source: FishEnrichr library Phenotype GeneRIF
Set type: genes linked to the term through PubMed papers that mention both

Genes (9):
noctb egfl7 lama1 tet3 opn5 nocta sox11a sox11b tet2
